# lung adenoma

Organism: Mus musculus
Source: Alliance of Genome Resources disease annotations
Evidence codes: IEA electronic annotation

A lung benign neoplasm that derives from glandular epithelial cells.

Associated genes (1):
- Anapc2 (anaphase promoting complex subunit 2): marker via orthology, IEA based on ANAPC2 (Hsa)

Identifier: DOID:5386
Synonyms: adenoma of lung; pulmonary adenoma
Parent terms: is a lung benign neoplasm; is a adenoma
